Set: ubiquinol-cytochrome-c reductase activity (GO:0008121)
Species: Caenorhabditis elegans
Database: WormEnrichr library Coexpression Predicted GO Molecular Function 2018
Set type: genes predicted for the term from their co-expression with genes already linked to it

Genes (126):
alkb-1 apc-11 aprt-1 aqp-9 arx-7 asg-1 asg-2 atp-5 B0250.5 baf-1 C07H6.2 C14B9.10 C27F2.4 C46G7.1 C47G2.3 C49H3.3 cal-1 cex-2 cri-2 cyc-2.1 cyn-1 cyn-3 djr-1.1 dlc-1 dlc-2
dlc-3 dnj-21 dpm-1 dpy-30 eif-1 eif-3.K emg-1 exc-9 F26D11.1 F37F2.2 F45H10.2 F49C12.12 F58F12.1 fkb-1 fkb-2 garr-1 gtf-2A2 his-35 his-71 hpo-18 ife-2 iscu-1 lsm-1 lsm-3 lsm-4
lsm-5 lsm-7 lsm-8 M106.7 mai-2 mev-1 moc-6 mpc-1 mpc-2 mrpl-13 mrpl-16 mrps-11 mrps-6 mtss-1 mxl-1 natb-1 nduf-7 ndus-8 ndx-4 ndx-8 ned-8 nxt-1 pfn-3 R06C1.4 R07E4.3
rab-19 rbx-1 rnh-1.0 rnp-3 rpb-10 rpb-11 rpb-12 rpb-6 rpb-7 rpb-8 rpc-11 rpl-30 rps-29 rsp-4 sdhb-1 sdhd-1 sec-61.B sec-61.G slc-25A10 snai-1 snr-1 snr-3 snr-5 snr-7 snrp-3
snu-13 sod-1 sucl-1 T02H6.11 T27E9.2 taf-13 tin-10 tin-13 tomm-20 tppp-1 trpp-5 trx-4 txdc-17 ubc-14 ubc-16 ubc-18 ucr-11 ufc-1 vha-1 vha-9 Y22D7AL.10 Y39B6A.3 Y47D3A.21 Y48A6B.3 Y82E9BR.3
znf-593
